CTC-425F1.4
Homo sapiens, miEAA, NPInter mature

microRNAs (15):
- hsa-miR-129-2-3p
- hsa-miR-129-5p
- hsa-miR-205-5p
- hsa-miR-211-3p
- hsa-miR-331-3p
- hsa-miR-342-3p
- hsa-miR-34a-3p
- hsa-miR-34c-5p
- hsa-miR-377-3p
- hsa-miR-379-3p
- hsa-miR-449a
- hsa-miR-449b-3p
- hsa-miR-495-3p
- hsa-miR-5688
- hsa-miR-7153-5p
